Organism: Candida albicans SC5314
Source: Gene Ontology annotations
Aspect: biological process
Evidence codes: IBA biological aspect of ancestor

Genes annotated directly: involved in, IBA (6):
- CAB3
- CAALFM_C505130CA (putative dephospho-CoA kinase)
- CAALFM_C602980CA (pantothenate kinase)
- HAL3
- CAALFM_C210060CA (putative pantetheine-phosphate adenylyltransferase)
- CAALFM_C305760WA (phosphopantothenate--cysteine ligase)

GO term: coenzyme A biosynthetic process
The chemical reactions and pathways resulting in the formation of coenzyme A, 3'-phosphoadenosine-(5')diphospho(4')pantatheine, an acyl carrier in many acylation and acyl-transfer reactions in which the intermediate is a thiol ester.
Identifier: GO:0015937
Synonyms: CoA biosynthesis; coenzyme A anabolism; coenzyme A biosynthesis; coenzyme A formation; coenzyme A synthesis
Parent terms: is a coenzyme A metabolic process; is a sulfur compound biosynthetic process; is a purine-containing compound biosynthetic process; is a nucleoside phosphate biosynthetic process
